X-linked spermatogenic failure 9
Xenopus laevis, Alliance of Genome Resources disease annotations

A spermatogenic failure that is characterized by male infertility due to nonobstructive azoospermia resulting from maturation arrest that has material basis in hemizygous mutation in the RBBP7 gene on chromosome Xp22.

Identifier: DOID:0061177
Synonyms: SPGFX9
Parent terms: is a X-linked recessive disease; is a spermatogenic failure
Evidence codes: IEA electronic annotation

Associated genes (2):
- rbbp7.L (retinoblastoma binding protein 7 L homeolog): implicated via orthology, IEA based on RBBP7 (Hsa)
- rbbp7.S (retinoblastoma binding protein 7 S homeolog): implicated via orthology, IEA based on RBBP7 (Hsa)
